Organism: Homo sapiens
Source: miEAA, miRBase Seed family mature

microRNAs (2):
hsa-miR-641 hsa-miR-3617-5p

microRNA set: AAGACAU
